# PTCSC1 (papillary thyroid carcinoma susceptibility candidate 1)

Organism: Homo sapiens
Source: LncTarD

Targets, other relation (1):
- DHX9 (DExH-box helicase 9): Breast cancer, interact with protein, AKT signaling pathway(+);cancer progression(+); PMID 28176758
